# Zfp217 (zinc finger protein 217) (part 3 of 3)

Organism: Mus musculus
Source: TFLink, small- and large-scale evidence

Targets, continued:
Rad51d, Rad52, Rad54b, Rad54l2, Rad9b, Radil, Rae1, Raf1, Rala, Ralgapa1, Ralgapa2, Ralgapb, Ralgds, Ralgps1, Ralgps2, Raly, Ramacl, Ran, Ranbp17, Ranbp3, Ranbp6, Ranbp9, Rangap1, Rangrf, Rap1a,
Rap1b, Rap1gap, Rap1gds1, Rap2a, Rap2c, Rapgef1, Rapgef2, Rapgef6, Rapgefl1, Raph1, Rara, Rarg, Rars1, Rars2, Rasa1, Rasa2, Rasa4, Rasal2, Rasd1, Rasd2, Rasgef1a, Rasgrp2, Rasl11a, Rasl11b, Rasl12,
Rasl2-9, Rassf10, Rassf2, Rassf3, Rassf4, Rassf5, Rassf7, Raver1, Raver2, Rb1, Rb1cc1, Rbak, Rbbp4, Rbbp5, Rbbp6, Rbbp7, Rbbp9, Rbck1, Rbfa, Rbl1, Rbm10, Rbm12, Rbm12b2, Rbm14, Rbm17,
Rbm18, Rbm19, Rbm22, Rbm25, Rbm26, Rbm27, Rbm34, Rbm38, Rbm39, Rbm4, Rbm45, Rbm4b, Rbm5, Rbm7, Rbmx, Rbmxl1, Rbpj, Rbpms, Rbx1, Rc3h1, Rc3h2, Rcan1, Rcan3, Rcbtb1, Rcc1,
Rcc2, Rccd1, Rce1, Rcl1, Rcn1, Rcn2, Rcn3, Rcor1, Rcor2, Rcor3, Rdh13, Rdm1, Rec8, Recql4, Recql5, Reep2, Reep4, Reep5, Reep6, Relb, Relch, Rell2, Reln, Relt, Renbp,
Repin1, Reps1, Rer1, Rere, Resf1, Retreg3, Retsat, Rev1, Rev3l, Rex1bd, Rexo4, Rexo5, Rfc1, Rfc2, Rfc3, Rfesd, Rffl, Rfk, Rflnb, Rfng, Rfwd3, Rfx3, Rfxank, Rfxap, Rgl1,
Rgl2, Rgmb, Rgp1, Rgs12, Rgs14, Rgs16, Rgs2, Rgs22, Rgs3, Rgs9bp, Rhbdd1, Rhbdd2, Rhbdd3, Rhbdf1, Rhbdf2, Rhbdl3, Rhno1, Rhob, Rhobtb2, Rhoc, Rhod, Rhof, Rhog, Rhoq, Rhot1,
Rhot2, Rhou, Rhov, Rhpn1, Rhpn2, Ric1, Ric8a, Ric8b, Rictor, Rida, Rif1, Rilpl1, Rilpl2, Rimklb, Rims3, Rint1, Riok2, Riox1, Riox2, Ripk1, Ripk2, Ripk3, Ripk4, Ripor1, Rit1,
Rita1, Rlim, Rmc1, Rmdn1, Rmdn3, Rmi1, Rmnd1, Rmnd5a, Rmnd5b, Rmp64, Rnaseh1, Rnaseh2a, Rnaseh2c, Rnd1, Rnd3, Rnf10, Rnf11, Rnf111, Rnf113a2, Rnf114, Rnf115, Rnf121, Rnf123, Rnf125, Rnf126,
Rnf128, Rnf135, Rnf138, Rnf139, Rnf14, Rnf141, Rnf144a, Rnf144b, Rnf145, Rnf146, Rnf149, Rnf166, Rnf167, Rnf169, Rnf17, Rnf170, Rnf181, Rnf187, Rnf19a, Rnf19b, Rnf2, Rnf208, Rnf213, Rnf214, Rnf215,
Rnf216, Rnf225, Rnf24, Rnf25, Rnf32, Rnf34, Rnf38, Rnf4, Rnf40, Rnf41, Rnf44, Rnf5, Rnf6, Rnf7, Rnf8, Rnft1, Rnft2, Rnh1, Rnmt, Rnpc3, Rnpep, Rnps1, Ro60, Robo1, Rock1,
Rock2, Rogdi, Rom1, Romo1, Rorc, Rp2, Rp9, Rpain, Rpap1, Rpap2, Rpap3, Rpe, Rpf1, Rpf2, Rpgrip1l, Rpia, Rpl10, Rpl10a, Rpl11, Rpl12, Rpl13, Rpl13a, Rpl14, Rpl17, Rpl18a,
Rpl19, Rpl21, Rpl22, Rpl22l1, Rpl23, Rpl23a, Rpl24, Rpl27, Rpl27a, Rpl28, Rpl3, Rpl31, Rpl32, Rpl34, Rpl35, Rpl35a, Rpl36, Rpl36a, Rpl37, Rpl37a, Rpl38, Rpl39, Rpl41, Rpl5, Rpl6,
Rpl7, Rpl7a, Rpl7l1, Rpl8, Rpl9, Rplp0, Rplp1, Rplp2, Rpn1, Rpn2, Rpp14, Rpp21, Rpp25, Rpp25l, Rpp38, Rpp40, Rprd1a, Rps10, Rps12, Rps13, Rps14, Rps15, Rps15a, Rps17, Rps18,
Rps19, Rps19bp1, Rps2, Rps20, Rps21, Rps23, Rps24, Rps25, Rps26, Rps27, Rps27a, Rps27l, Rps28, Rps29, Rps3, Rps3a1, Rps4x, Rps6, Rps6ka1, Rps6ka2, Rps6ka3, Rps6ka5, Rps6kb1, Rps6kb2, Rps7,
Rps8, Rps9, Rpsa, Rpusd1, Rpusd2, Rpusd3, Rpusd4, Rraga, Rras2, Rrbp1, Rreb1, Rrm1, Rrm2, Rrm2b, Rrn3, Rrp1, Rrp1b, Rrp36, Rrp7a, Rrp8, Rrp9, Rrs1, Rsbn1, Rsf1, Rsl1,
Rsl1d1, Rsl24d1, Rsph3b, Rsph9, Rspo4, Rspry1, Rsrc2, Rsrp1, Rtca, Rtcb, Rtel1, Rtf1, Rtn2, Rtn3, Rtn4, Rtp3, Rtraf, Rttn, Rubcn, Rufy2, Rufy3, Rundc3a, Rusc1, Rusc2, Rwdd1,
Rwdd2a, Rwdd4a, Rxrb, Rxylt1, Rybp, Ryk, Ryr1, S100a10, S100a11, Sac3d1, Sack1b, Sack1d, Sacs, Sae1, Safb, Safb2, Samd1, Samd10, Samd8, Samhd1, Samm50, Samtor, Sanbr, Sap30bp, Sap30l,
Sapcd2, Sar1a, Sar1b, Sarm1, Sarnp, Sars1, Sars2, Sart1, Sart3, Sash1, Satb1, Sav1, Saxo6, Saysd1, Sbds, Sbf1, Sbf2, Sbk1, Sbno1, Sc5d, Scaf1, Scaf11, Scaf4, Scai, Scamp2,
Scamp5, Scap, Scarb1, Scarf2, Sccpdh, Scd1, Scfd1, Scfd2, Scg3, Schip1, Sclt1, Scml2, Scn3b, Scn8a, Sco1, Scp2, Scpep1, Scrn2, Scrn3, Sct, Scube1, Scyl1, Scyl2, Sdad1, Sdc1,
Sdc4, Sdcbp, Sde2, Sdf2, Sdf2l1, Sdf4, Sdha, Sdhaf2, Sdhaf3, Sdhaf4, Sdhb, Sdhc, Sdhd, Sec11a, Sec11c, Sec13, Sec14l1, Sec14l5, Sec16a, Sec22c, Sec23a, Sec23ip, Sec24a, Sec24b, Sec24d,
Sec31a, Sec31b, Sec61a1, Sec61a2, Sec61b, Sec61g, Sec62, Sec63, Secisbp2, Secisbp2l, Sel1l, Selenbp1, Selenof, Selenoi, Selenok, Selenom, Selenoo, Selenos, Selenot, Selenow, Sem1, Sema3f, Sema4c, Sema4f, Sema6c,
Sema7a, Senp2, Senp3, Senp5, Senp8, Sephs1, Sephs2, Sepsecs, Septin10, Septin11, Septin3, Septin7, Septin8, Septin9, Serac1, Sergef, Serhl, Serinc4, Serinc5, Serp1, Serp2, Serpinb6a, Serpine2, Serpini1, Sertad1,
Sertad2, Sertad3, Sesn1, Sesn2, Sesn3, Set, Setd1a, Setd2, Setd3, Setd5, Setd6, Setdb2, Setx, Sf1, Sf3a1, Sf3b1, Sf3b2, Sf3b3, Sf3b4, Sf3b6, Sfi1, Sfmbt1, Sfpq, Sfr1, Sfrp1,
Sft2d1, Sft2d2, Sfxn1, Sfxn2, Sfxn4, Sfxn5, Sgcb, Sgce, Sgf29, Sgk1, Sgk3, Sgms1, Sgo1, Sgpl1, Sgpp1, Sgsh, Sgsm1, Sgsm2, Sgsm3, Sgta, Sgtb, Sh2b1, Sh2b3, Sh2d3c, Sh2d5,
Sh3bgrl2, Sh3bgrl3, Sh3bp1, Sh3bp2, Sh3bp4, Sh3bp5l, Sh3d19, Sh3gl1, Sh3gl2, Sh3glb2, Sh3kbp1, Sh3pxd2a, Sh3rf1, Sh3tc1, Shank3, Shb, Shc1, Shc2, Shcbp1, Shf, Shfl, Shisa2, Shisa4, Shisa5, Shkbp1,
Shld1, Shld2, Shmt2, Shoc2, Shpk, Shprh, Shq1, Shroom3, Shroom4, Siae, Siah1a, Siah2, Sidt2, Sigirr, Sigmar1, Sik1, Sik2, Sil1, Simc1, Sin3a, Sin3b, Sipa1, Sipa1l1, Sipa1l3, Sir2l1,
Siral2, Sirt1, Sirt3, Sirt4, Siva1, Six1, Six4, Six5, Ska3, Skap1, Skap2, Skic2, Skic8, Skil, Skp1, Skp2, Slain1, Slain2, Slbp, Slc10a3, Slc10a7, Slc11a2, Slc12a2, Slc12a4, Slc12a5,
Slc12a6, Slc12a7, Slc12a8, Slc13a5, Slc15a4, Slc16a1, Slc16a10, Slc16a13, Slc16a3, Slc16a6, Slc17a5, Slc17a7, Slc19a1, Slc19a2, Slc1a5, Slc20a1, Slc20a2, Slc22a17, Slc22a21, Slc22a23, Slc22a5, Slc23a2, Slc25a1, Slc25a10, Slc25a11,
Slc25a12, Slc25a13, Slc25a15, Slc25a16, Slc25a17, Slc25a19, Slc25a20, Slc25a22, Slc25a25, Slc25a26, Slc25a28, Slc25a3, Slc25a30, Slc25a32, Slc25a34, Slc25a35, Slc25a36, Slc25a39, Slc25a4, Slc25a40, Slc25a42, Slc25a44, Slc25a5, Slc25a51, Slc26a11,
Slc26a2, Slc26a6, Slc27a4, Slc29a1, Slc29a3, Slc29a4, Slc2a1, Slc2a13, Slc2a3, Slc2a4, Slc2a5, Slc2a6, Slc2a8, Slc30a3, Slc30a4, Slc30a5, Slc30a6, Slc30a7, Slc30a9, Slc31a1, Slc31a2, Slc33a2, Slc35a1, Slc35a3, Slc35a4,
Slc35a5, Slc35b2, Slc35b3, Slc35b4, Slc35d1, Slc35e1, Slc35e2, Slc35e3, Slc35f6, Slc35g1, Slc35h1, Slc36a1, Slc36a4, Slc37a2, Slc37a3, Slc38a10, Slc38a2, Slc38a3, Slc38a4, Slc38a7, Slc38a9, Slc39a1, Slc39a11, Slc39a13, Slc39a14,
Slc39a3, Slc39a4, Slc39a6, Slc39a7, Slc39a9, Slc3a2, Slc40a1, Slc44a1, Slc44a2, Slc45a3, Slc45a4, Slc48a1, Slc49a4, Slc4a11, Slc4a2, Slc4a7, Slc4a8, Slc50a1, Slc52a2, Slc52a3, Slc5a3, Slc5a6, Slc60a2b, Slc61a1, Slc66a1,
Slc66a2, Slc66a3, Slc67a2, Slc68a1, Slc68a2, Slc6a3, Slc6a6, Slc6a8, Slc71a2, Slc72a1, Slc75a1, Slc7a1, Slc7a5, Slc7a6, Slc7a6os, Slc7a7, Slc8b1, Slc9a1, Slc9a5, Slc9a6, Slc9a7, Slc9a8, Slc9b1, Slco2a1, Slco4a1,
Slf1, Slf2, Slirp, Slit2, Slmap, Slu7, Slx4ip, Slx9, Smad1, Smad2, Smad4, Smad6, Smap1, Smap2, Smarca4, Smarcad1, Smarcal1, Smarcc1, Smarcc2, Smarce1, Smc2, Smc3, Smc4, Smc5, Smchd1,
Smcr8, Smg1, Smg6, Smg8, Smg9, Smim10l1, Smim10l2a, Smim12, Smim14, Smim17, Smim19, Smim29, Smim30, Smim33, Smim7, Smn1, Smoc1, Smox, Smpd1, Smpd2, Smpd3, Sms, Smtn, Smtnl2, Smu1,
Smurf1, Smurf2, Smyd3, Smyd5, Snai1, Snai2, Snai3, Snap23, Snap29, Snap47, Snapc1, Snapc4, Snapc5, Snapin, Sncb, Snd1, Sned1, Snf8, Snhg11, Snhg16, Snip1, Snn, Snrk, Snrnp200, Snrnp25,
Snrnp27, Snrnp35, Snrnp40, Snrnp48, Snrnp70, Snrpa, Snrpa1, Snrpb, Snrpd1, Snrpd2, Snrpd3, Snrpf, Snrpg, Snrpn, Sntg2, Snu13, Snupn, Snurf, Snw1, Snx10, Snx11, Snx12, Snx13, Snx14, Snx15,
Snx16, Snx18, Snx19, Snx2, Snx21, Snx22, Snx25, Snx29, Snx3, Snx30, Snx33, Snx5, Snx6, Snx7, Snx8, Snx9, Soat1, Socs1, Socs2, Socs3, Socs5, Socs6, Sod1, Son, Sord,
Sort1, Sos1, Sowahb, Sowahc, Sox12, Sox17, Sox4, Sp1, Sp2, Sp3, Spaca9, Spag1, Spag4, Spag5, Spag9, Spart, Spata1, Spata13, Spata17, Spata2, Spata24, Spata2l, Spata6, Spata7, Spats1,
Spats2, Spc24, Spc25, Spcs2, Spcs3, Spdl1, Spdya, Spdye4b, Specc1, Specc1l, Spg11, Spg21, Spg7, Spidr, Spin1, Spin4, Spindoc, Spint1, Spns2, Spon2, Spop, Spopl, Spout1, Spp1, Sppl2a,
Sppl2b, Sppl3, Spr, Spred1, Spring1, Sprtn, Spry1, Spry4, Spryd3, Spryd4, Spryd7, Spsb1, Spsb3, Sptan1, Sptb, Sptbn1, Sptbn4, Sptlc1, Sptlc2, Sptssa, Sqle, Sqstm1, Sra1, Srbd1, Srcap,
Srcin1, Srd5a1, Srd5a3, Srebf1, Srebf2, Srf, Srfbp1, Srgap1, Srgap2, Srl, Srm, Srp14, Srp19, Srp68, Srp72, Srpk1, Srpk2, Srprb, Srr, Srrd, Srrm1, Srrm2, Srrt, Srsf10, Srsf11,
Srsf12, Srsf2, Srsf4, Srsf5, Srsf6, Srsf7, Srxn1, Ss18, Ss18l1, Ss18l2, Ssbp1, Ssbp3, Ssbp4, Ssc4d, Ssh1, Ssh2, Ssh3, Ssmem1, Ssna1, Ssr1, Ssr2, Ssr3, Ssr4, Ssrp1, Ssx2ip,
St13, St14, St3gal2, St3gal3, St3gal4, St3gal5, St6galnac3, St6galnac6, St7l, St8sia5, Stag2, Stag3, Stam, Stam2, Stambp, Stard3, Stard3nl, Stard4, Stard5, Stard6, Stard9, Stat3, Stat5a, Stau1, Stbd1,
Stc2, Steap1, Steap2, Stim1, Stim2, Stimate, Stip1, Stk10, Stk11, Stk11ip, Stk16, Stk17b, Stk24, Stk25, Stk26, Stk3, Stk32c, Stk36, Stk38, Stk38l, Stk4, Stk40, Stkld1, Stmn1, Stn1,
Stoml1, Stoml2, Ston2, Strada, Strap, Strbp, Strip1, Strip2, Strn3, Strn4, Stt3a, Stt3b, Stx11, Stx12, Stx17, Stx2, Stx3, Stx4a, Stx7, Stx8, Stxbp1, Stxbp2, Stxbp3, Stxbp4, Styx,
Styxl1, Sub1, Sucla2, Suclg1, Sufu, Sugct, Sugp2, Sugt1, Sult4a1, Sumf2, Sumo1, Sumo3, Sun1, Suox, Supt20, Supt3, Supt4a, Supt5, Supv3l1, Surf4, Surf6, Susd2, Susd3, Susd6, Suv39h1,
Suv39h2, Suz12, Svbp, Svil, Svip, Svop, Swap70, Swsap1, Syap1, Syce2, Sycp3, Syde1, Syk, Sympk, Syn2, Syn3, Syna, Syncrip, Syne2, Syne4, Syngr1, Syngr2, Syngr3, Syngr4, Synj1,
Synj2bp, Synm, Synpo2, Synpr, Synrg, Syp, Syt11, Syt7, Syt9, Syvn1, Szrd1, Szt2, Tab1, Tab2, Tab3, Tacc1, Tacc3, Tada1, Tada2a, Tada2b, Tada3, Taf1, Taf11, Taf12, Taf13,
Taf15, Taf1c, Taf1d, Taf4, Taf4b, Taf5, Taf5l, Taf6, Taf8, Taf9, Tafa4, Tafa5, Tagln2, Tamalin, Tamm41, Tanc1, Tango2, Tango6, Taok1, Taok2, Tapt1, Tarbp1, Tarbp2, Tardbp, Tars2,
Tas1r1, Tasor, Tasp1, Tatdn1, Tatdn2, Tax1bp3, Taz, Tbc1d10a, Tbc1d10b, Tbc1d10c, Tbc1d12, Tbc1d14, Tbc1d16, Tbc1d17, Tbc1d19, Tbc1d2, Tbc1d20, Tbc1d22a, Tbc1d22b, Tbc1d25, Tbc1d2b, Tbc1d31, Tbc1d32, Tbc1d4, Tbc1d5,
Tbc1d7, Tbc1d8, Tbc1d9, Tbc1d9b, Tbca, Tbcb, Tbcc, Tbcel, Tbk1, Tbkbp1, Tbl1xr1, Tbl2, Tbl3, Tbpl1, Tbrg4, Tbx20, Tc2n, Tcaf1, Tcea1, Tcea2, Tceal8, Tceal9, Tcerg1, Tcf15, Tcf24,
Tcf25, Tcf4, Tcf7, Tcf7l2, Tcfl5, Tchp, Tcirg1, Tcn2, Tcp1, Tcp11l1, Tcte2, Tctn1, Tdg, Tdp1, Tdp2, Tdrd3, Tdrd5, Tdrp, Tead2, Tead3, Tec, Tecpr1, Tecpr2, Tecr, Tedc2,
Tef, Tefm, Telo2, Ten1, Tent2, Tent4a, Tent4b, Tent5a, Tent5b, Tent5c, Tep1, Tepsin, Terb1, Terf1, Terf2ip, Tesk1, Tesk2, Tet3, Tex10, Tex14, Tex15, Tex19.1, Tex2, Tex22, Tex30,
Tfam, Tfap2c, Tfap4, Tfcp2, Tfcp2l1, Tfdp1, Tfdp2, Tfeb, Tfg, Tfip11, Tgds, Tgfa, Tgfbr1, Tgfbrap1, Tgif1, Tgm1, Tgm2, Tgs1, Thada, Thap1, Thap11, Thap12, Thap3, Thap7, Them4,
Thnsl1, Thoc2, Thoc2l, Thoc3, Thop1, Thpo, Thra, Thrap3, Thsd1, Thumpd1, Thumpd2, Thumpd3, Thyn1, Tia1, Tial1, Tigd2, Tigd3, Tigd5, Timcc, Timeless, Timm10, Timm17a, Timm17b, Timm21, Timm23,
Timm8b, Timm9, Timp1, Timp2, Timp3, Tinf2, Tiparp, Tipin, Tiprl, Tjap1, Tjp1, Tjp2, Tk1, Tk2, Tkt, Tlcd2, Tlcd3a, Tlcd5, Tle1, Tle3, Tle4, Tlk1, Tlk2, Tlnrd1, Tm2d1,
Tm2d2, Tm9sf3, Tm9sf4, Tma7, Tmbim4, Tmbim6, Tmc6, Tmc7, Tmcc1, Tmcc2, Tmco1, Tmco4, Tmco6, Tmed1, Tmed2, Tmed3, Tmed5, Tmed7, Tmed9, Tmeff1, Tmeff2, Tmem101, Tmem102, Tmem106b, Tmem106c,
Tmem107, Tmem108, Tmem115, Tmem116, Tmem120a, Tmem120b, Tmem121, Tmem126a, Tmem128, Tmem129, Tmem130, Tmem131, Tmem131l, Tmem132a, Tmem132b, Tmem132c, Tmem135, Tmem138, Tmem139, Tmem141, Tmem143, Tmem147, Tmem150a, Tmem158, Tmem161a,
Tmem161b, Tmem164, Tmem165, Tmem167b, Tmem168, Tmem169, Tmem170, Tmem170b, Tmem175, Tmem177, Tmem18, Tmem183a, Tmem184a, Tmem184b, Tmem186, Tmem19, Tmem191, Tmem192, Tmem198, Tmem198b, Tmem201, Tmem203, Tmem208, Tmem209, Tmem214,
Tmem216, Tmem217, Tmem218, Tmem219, Tmem222, Tmem223, Tmem230, Tmem231, Tmem240, Tmem242, Tmem243, Tmem245, Tmem248, Tmem256, Tmem258, Tmem259, Tmem260, Tmem263, Tmem266, Tmem267, Tmem268, Tmem33, Tmem38a, Tmem38b, Tmem39a,
Tmem39b, Tmem41a, Tmem41b, Tmem45a, Tmem47, Tmem50a, Tmem50b, Tmem51, Tmem60, Tmem63a, Tmem63b, Tmem64, Tmem65, Tmem67, Tmem68, Tmem69, Tmem87b, Tmem88, Tmem8b, Tmem9, Tmem91, Tmf1, Tmie, Tmod3, Tmpo,
Tmppe, Tmsb10, Tmsb15b1, Tmsb15l, Tmsb4x, Tmtc1, Tmtc2, Tmtc3, Tmtc4, Tmub2, Tmx1, Tmx4, Tnfaip1, Tnfaip8, Tnfaip8l1, Tnfrsf11a, Tnfrsf12a, Tnfrsf1b, Tnfrsf21, Tnfrsf22, Tnfrsf9, Tnk1, Tnk2, Tnks, Tnks2,
Tnpo1, Tnpo2, Tnrc18, Tnrc6b, Tnrc6c, Tns3, Tob1, Toe1, Togaram1, Tollip, Tom1, Tom1l1, Tom1l2, Tomm20l, Tomm22, Tomm40, Tomm5, Tomm6, Tomm7, Top1, Top1mt, Top2a, Top2b, Top3a, Top3b,
Top6bl, Topbp1, Topors, Tor1a, Tor1aip1, Tor1aip2, Tor1b, Tor2a, Tor3a, Tor4a, Tox4, Tpcn1, Tpcn2, Tpd52l1, Tpgs2, Tpi1, Tpm1, Tpmt, Tppp, Tpr, Tpra1, Tprg1l, Tprn, Tpst1, Tpst2,
Tpx2, Tra2a, Tra2b, Trabd, Tradd, Traf2, Traf3, Traf4, Traf5, Traf6, Traf7, Tram1, Tram2, Trap1, Trappc1, Trappc10, Trappc11, Trappc13, Trappc14, Trappc2, Trappc2b, Trappc3, Trappc4, Trappc6a, Trappc6b,
Trdmt1, Trh, Triap1, Trib1, Trib2, Trim11, Trim13, Trim17, Trim23, Trim24, Trim25, Trim26, Trim27, Trim28, Trim3, Trim32, Trim36, Trim37, Trim39, Trim41, Trim45, Trim46, Trim47, Trim52, Trim56,
Trim59, Trim6, Trim62, Trim68, Trim71, Trio, Triobp, Trip10, Trip11, Trip13, Trip4, Trip6, Trir, Trit1, Trmt1, Trmt10b, Trmt10c, Trmt11, Trmt2b, Trmt6, Trmt61a, Trmu, Trnau1ap, Trnp1, Trnt1,
Tro, Troap, Trp53bp1, Trp53i11, Trp53i13, Trp53inp1, Trp53rka, Trpc1, Trpc4ap, Trpm4, Trpm7, Trpm8, Trps1, Trpt1, Trrap, Trub1, Trub2, Tsc1, Tsc2, Tsc22d1, Tsc22d2, Tsc22d4, Tsen2, Tsen34, Tsen54,
Tsfm, Tsg101, Tsga10, Tsku, Tsnaxip1, Tspan13, Tspan14, Tspan15, Tspan17, Tspan2, Tspan3, Tspan33, Tspan4, Tspan5, Tspan9, Tspoap1, Tspyl2, Tspyl3, Tspyl4, Tsr1, Tsr3, Tssc4, Tssk3, Tssk6, Tst,
Tstd2, Ttbk2, Ttc1, Ttc12, Ttc13, Ttc14, Ttc19, Ttc21a, Ttc21b, Ttc27, Ttc28, Ttc3, Ttc33, Ttc34, Ttc39b, Ttc39d, Ttc4, Ttc41, Ttc5, Ttc7, Ttc8, Ttc9c, Ttf1, Tti2, Ttk,
Ttl, Ttll1, Ttll10, Ttll13, Ttll4, Ttpal, Ttyh1, Ttyh2, Ttyh3, Tuba1a, Tuba1b, Tubb2a, Tubb2b, Tubb3, Tubb4b, Tubb5, Tubb6, Tubd1, Tube1, Tubg1, Tubgcp4, Tubgcp5, Tubgcp6, Tuft1, Tulp1,
Tulp3, Tusc3, Tut1, Tut4, Tvp23a, Twf1, Twf2, Twnk, Twsg1, Txlna, Txlng, Txn1, Txn2, Txndc11, Txndc15, Txndc16, Txndc17, Txndc5, Txndc9, Txnip, Txnl1, Txnrd1, Txnrd2, Txnrd3, Tyms,
Tysnd1, Tyw1, Tyw2, Tyw5, Tzmp1, U2af1, U2surp, Uap1, Uap1l1, Uba1, Uba2, Uba3, Uba5, Uba6, Ubac1, Ubac2, Ubald2, Ubap2, Ubap2l, Ubash3a, Ubb, Ubc, Ube2a, Ube2b, Ube2c,
Ube2d1, Ube2d2a, Ube2d3, Ube2e1, Ube2e3, Ube2f, Ube2g1, Ube2g2, Ube2h, Ube2i, Ube2j2, Ube2k, Ube2l3, Ube2o, Ube2q2, Ube2r2, Ube2t, Ube2v2, Ube2w, Ube2z, Ube3a, Ube3b, Ube3c, Ube4a, Ubfd1,
Ubiad1, Ubl3, Ubl4a, Ubl5, Ubl7, Ublcp1, Ubn1, Ubox5, Ubp1, Ubqln1, Ubqln2, Ubqln4, Ubr1, Ubr2, Ubr3, Ubr4, Ubr5, Ubtd1, Ubtd2, Ubxn1, Ubxn10, Ubxn2a, Ubxn2b, Ubxn4, Ubxn6,
Ubxn7, Uchl1, Uchl3, Uchl5, Uck1, Uck2, Ucp2, Uevld, Ufd1, Ufl1, Ufsp1, Ufsp2, Ugcg, Ugdh, Uggt2, Ugp2, Ugt8a, Uhmk1, Uhrf1, Uhrf2, Uimc1, Ulk1, Ulk2, Ulk4, Umps,
Unc119, Unc119b, Unc13a, Unc45a, Unc5b, Unc5cl, Unc5d, Ung, Unkl, Upf2, Upf3a, Upf3b, Upp2, Uprt, Uqcc1, Uqcc2, Uqcc3, Uqcc4, Uqcc5, Uqcc6, Uqcr10, Uqcr11, Uqcrb, Uqcrc1, Uqcrc2,
Uqcrfs1, Uqcrh, Uqcrq, Urb1, Urb2, Urgcp, Uri1, Urod, Uros, Usb1, Use1, Usf1, Usf2, Uso1, Usp1, Usp10, Usp11, Usp12, Usp15, Usp16, Usp19, Usp2, Usp21, Usp22, Usp24,
Usp25, Usp27x, Usp28, Usp29, Usp30, Usp31, Usp32, Usp33, Usp34, Usp35, Usp36, Usp37, Usp39, Usp4, Usp42, Usp47, Usp48, Usp51, Usp53, Usp6nl, Usp8, Usp9x, Uspl1, Utf1, Utp11,
Utp14a, Utp14b, Utp15, Utp18, Utp23, Utp25, Utp3, Utp4, Uvrag, Uvssa, Uxs1, Uxt, Vac14, Vamp1, Vamp2, Vamp4, Vamp8, Vangl1, Vangl2, Vapa, Vapb, Vars1, Vars2, Vash1, Vasn,
Vasp, Vav3, Vcf1, Vcf2, Vcl, Vcp, Vcpip1, Vcpkmt, Vdac1, Vdac3, Vegfa, Vezt, Vgll4, Vhl, Vill, Vipas39, Vkorc1, Vkorc1l1, Vma12, Vma21, Vma22, Vmac, Vmn1r4, Vmp1, Vpreb1a,
Vps13a, Vps13c, Vps16, Vps18, Vps25, Vps26a, Vps28, Vps29, Vps33a, Vps33b, Vps35, Vps35l, Vps36, Vps37a, Vps37b, Vps37d, Vps39, Vps41, Vps45, Vps4a, Vps4b, Vps50, Vps51, Vps52, Vps53,
Vps54, Vps72, Vps9d1, Vrk1, Vrk2, Vrk3, Vsig10, Vsir, Vti1a, Vwa1, Vwa8, Wac, Wapl, Wasf1, Wasf2, Washc1, Washc2, Washc3, Washc4, Washc5, Wasl, Wbp1, Wbp11, Wbp1l, Wbp2,
Wbp4, Wdcp, Wdfy2, Wdfy3, Wdpcp, Wdr1, Wdr12, Wdr19, Wdr24, Wdr26, Wdr3, Wdr31, Wdr33, Wdr35, Wdr36, Wdr37, Wdr4, Wdr41, Wdr43, Wdr44, Wdr45b, Wdr46, Wdr47, Wdr48, Wdr55,
Wdr59, Wdr7, Wdr70, Wdr73, Wdr74, Wdr75, Wdr76, Wdr77, Wdr82, Wdr83, Wdr86, Wdr89, Wdr90, Wdr91, Wdr93, Wdtc1, Wfdc3, Wfs1, Whr1, Whrn, Wipf3, Wipi1, Wipi2, Wiz, Wnk1,
Wnk2, Wnt9a, Wrap73, Wrn, Wrnip1, Wsb1, Wsb2, Wtap, Wtip, Wwc1, Wwc2, Wwox, Wwp1, Wwp2, Wwtr1, Xaf1, Xbp1, Xiap, Xkr5, Xkr6, Xkr8, Xndc1, Xntrpc, Xpa, Xpc,
Xpnpep3, Xpo1, Xpo4, Xpo5, Xpo6, Xpo7, Xpot, Xrcc1, Xrcc2, Xrcc3, Xrcc6, Xrn2, Xrra1, Xtbd1, Xxylt1, Xylt1, Yaf2, Yap1, Yars2, Ybey, Ybx1, Ybx2, Ybx3, Ydjc, Yeats2,
Yes1, Yif1a, Yif1b, Yipf1, Yipf3, Yipf4, Yjefn3, Yju2, Yju2b, Ylpm1, Yme1l1, Ypel1, Ypel5, Yrdc, Ythdc1, Ythdf3, Ywhae, Ywhag, Ywhah, Ywhaq, Ywhaz, Yy1, Zap70, Zbed6, Zbtb1,
Zbtb11, Zbtb12, Zbtb18, Zbtb2, Zbtb20, Zbtb21, Zbtb24, Zbtb25, Zbtb26, Zbtb3, Zbtb33, Zbtb37, Zbtb4, Zbtb41, Zbtb43, Zbtb44, Zbtb46, Zbtb47, Zbtb48, Zbtb49, Zbtb6, Zbtb7a, Zbtb8os, Zbtb9, Zc2hc1a,
Zc3h11a, Zc3h12a, Zc3h12b, Zc3h12c, Zc3h13, Zc3h14, Zc3h15, Zc3h18, Zc3h6, Zc3h7a, Zc3h8, Zc3hav1l, Zc3hc1, Zcchc10, Zcchc14, Zcchc17, Zcchc2, Zcchc24, Zcchc7, Zcchc8, Zcchc9, Zcrb1, Zcwpw1, Zdhhc12, Zdhhc13,
Zdhhc14, Zdhhc15, Zdhhc17, Zdhhc18, Zdhhc20, Zdhhc21, Zdhhc24, Zdhhc3, Zdhhc5, Zdhhc6, Zdhhc7, Zdhhc8, Zdhhc9, Zeb1, Zfand1, Zfand2a, Zfand2b, Zfand3, Zfand4, Zfand5, Zfas1, Zfat, Zfhx2, Zfp1004, Zfp1005,
Zfp1008, Zfp106, Zfp11, Zfp111, Zfp114, Zfp12, Zfp120, Zfp13, Zfp141, Zfp143, Zfp146, Zfp148, Zfp157, Zfp160, Zfp174, Zfp180, Zfp182, Zfp185, Zfp189, Zfp202, Zfp207, Zfp213, Zfp217, Zfp219, Zfp229,
Zfp235, Zfp236, Zfp24, Zfp248, Zfp26, Zfp260, Zfp266, Zfp267, Zfp27, Zfp275, Zfp276, Zfp277, Zfp28, Zfp280b, Zfp280d, Zfp281, Zfp292, Zfp296, Zfp30, Zfp316, Zfp318, Zfp326, Zfp329, Zfp335, Zfp341,
Zfp346, Zfp35, Zfp354a, Zfp354b, Zfp354c, Zfp358, Zfp36, Zfp367, Zfp369, Zfp36l1, Zfp36l2, Zfp37, Zfp382, Zfp384, Zfp386, Zfp39, Zfp395, Zfp397, Zfp398, Zfp40, Zfp407, Zfp408, Zfp41, Zfp414, Zfp420,
Zfp422, Zfp426, Zfp438, Zfp444, Zfp446, Zfp449, Zfp456, Zfp457, Zfp459, Zfp46, Zfp472, Zfp473, Zfp493, Zfp51, Zfp512b, Zfp518a, Zfp518b, Zfp526, Zfp558, Zfp560, Zfp563, Zfp568, Zfp57, Zfp574, Zfp58,
Zfp580, Zfp593, Zfp598, Zfp599, Zfp605, Zfp606, Zfp612, Zfp617, Zfp619, Zfp628, Zfp629, Zfp638, Zfp639, Zfp64, Zfp644, Zfp646, Zfp65, Zfp652, Zfp653, Zfp655, Zfp661, Zfp664, Zfp668, Zfp672, Zfp68,
Zfp687, Zfp688, Zfp69, Zfp691, Zfp696, Zfp697, Zfp7, Zfp704, Zfp706, Zfp707, Zfp708, Zfp709, Zfp710, Zfp738, Zfp740, Zfp746, Zfp747, Zfp747l1, Zfp759, Zfp760, Zfp763, Zfp764l1, Zfp770, Zfp771, Zfp784,
Zfp790, Zfp791, Zfp800, Zfp808, Zfp809, Zfp811, Zfp825, Zfp830, Zfp84, Zfp865, Zfp866, Zfp867, Zfp87, Zfp879, Zfp93, Zfp932, Zfp935, Zfp936, Zfp937, Zfp938, Zfp940, Zfp941, Zfp945, Zfp948, Zfp949,
Zfp950, Zfp952, Zfp954, Zfp958, Zfp960, Zfp970, Zfp972, Zfp975, Zfp976, Zfp977, Zfp994, Zfpl1, Zfpm1, Zfr, Zfyve16, Zfyve19, Zfyve21, Zfyve26, Zfyve28, Zgpat, Zgrf1, Zhx3, Zik1, Zkscan1, Zkscan17,
Zkscan2, Zkscan3, Zkscan5, Zkscan6, Zkscan8, Zmat1, Zmat2, Zmat5, Zmiz2, Zmpste24, Zmym1, Zmym3, Zmym5, Zmym6, Zmynd12, Znfx1, Zng1, Znhit1, Znhit2, Znhit3, Znhit6, Znrd2, Znrf2, Znrf3, Zpbp2,
Zpr1, Zranb1, Zranb3, Zrsr2-ps1, Zscan12, Zscan2, Zscan20, Zscan22, Zscan25, Zscan26, Zscan29, Zswim1, Zswim3, Zswim4, Zswim6, Zswim7, Zswim8, Zswim9, Zup1, Zwint, Zxdc, Zyg11a, Zyx, Zzef1, Zzz3
